thymocyte migration
Macaca mulatta, Gene Ontology annotations

The movement of a thymocyte through distinct intrathymic niches (e.g. medulla, cortex), where it receives a unique set of developmental cues required for T-cell development.

Identifier: GO:0072679
Synonyms: thymic lymphocyte migration
Parent terms: is a T cell migration
Aspect: biological process
Evidence codes: IBA biological aspect of ancestor

Genes annotated directly (1):
- CCR6 (C-C motif chemokine receptor 6): involved in, IBA
